Pathway: Clopidogrel Action Pathway
Species: Homo sapiens
Database: PathWhiz, Enrichment Map gene sets
Identifier: PW000286

Genes (9):
- ABCB1 (ATP binding cassette subfamily B member 1)
- CYP1A2 (cytochrome P450 family 1 subfamily A member 2)
- CYP2B6 (cytochrome P450 family 2 subfamily B member 6)
- CYP2C19 (cytochrome P450 family 2 subfamily C member 19)
- CYP2C9 (cytochrome P450 family 2 subfamily C member 9)
- CYP3A4 (cytochrome P450 family 3 subfamily A member 4)
- CYP3A5 (cytochrome P450 family 3 subfamily A member 5)
- P2RY12 (purinergic receptor P2Y12)
- PON1 (paraoxonase 1)
